Transcription factor: ZNF653 (zinc finger protein 653)
Species: Homo sapiens
Database: TFLink, small- and large-scale evidence

Targets (1):
- CDKN2A (cyclin dependent kinase inhibitor 2A)
